Organism: Sus scrofa
Source: Gene Ontology annotations
Aspect: biological process
Evidence codes: IEA electronic annotation

Genes annotated directly: involved in, IEA (4):
NLK, LRRC8D, DDX3X, LRRC8E

Further genes annotated to more specific terms (17):
- PTGS2 (prostaglandin-endoperoxide synthase 2)
- OXSR1 (oxidative stress responsive kinase 1)
- SLC4A11 (solute carrier family 4 member 11)
- ATP1A1 (ATPase Na+/K+ transporting subunit alpha 1)
- CASP3 (caspase 3)
- CAPN3 (calpain 3)
- MYLK (myosin light chain kinase)
- AKR1B1 (aldo-keto reductase family 1 member B)
- TRPV3 (transient receptor potential cation channel subfamily V member 3)
- SCN7A (sodium voltage-gated channel alpha subunit 7)
- TRPV4 (transient receptor potential cation channel subfamily V member 4)
- WNK3 (WNK lysine deficient protein kinase 3)
- WNK1 (WNK lysine deficient protein kinase 1)
- AQP1 (aquaporin 1)
- RCSD1 (RCSD domain containing 1)
- EPO (erythropoietin)
- AQP5 (aquaporin 5)

GO term: cellular response to osmotic stress
Any process that results in a change in state or activity of a cell (in terms of movement, secretion, enzyme production, gene expression, etc.) as a result of a stimulus indicating an increase or decrease in the concentration of solutes outside the organism or cell.
Identifier: GO:0071470
Synonyms: cellular osmotic response; cellular osmotic stress response
Parent terms: is a response to osmotic stress; is a cellular response to chemical stress; is a cellular response to abiotic stimulus
Child terms with annotated genes: osmosensory signaling pathway (3); intrinsic apoptotic signaling pathway in response to osmotic stress (1); cellular response to non-ionic osmotic stress (1); cellular response to salt stress (3); cellular hyperosmotic response (7); cellular hypotonic response (4)
